microRNA set: potassium ion transport (GO:0006813)
Species: Rattus norvegicus
Database: miEAA, GO Annotations indirect mature

microRNAs (15):
- rno-miR-223-3p
- rno-miR-222-3p
- rno-miR-92a-3p
- rno-let-7e-5p
- rno-miR-7a-5p
- rno-miR-292-5p
- rno-miR-221-3p
- rno-miR-21-5p
- rno-miR-342-3p
- rno-miR-16-5p
- rno-miR-327
- rno-miR-1-3p
- rno-miR-133a-3p
- rno-miR-218a-5p
- rno-let-7f-5p
